# non-syndromic X-linked intellectual disability 93

Organism: Homo sapiens
Source: Alliance of Genome Resources disease annotations
Evidence codes: IAGP association of genotype and phenotype

A non-syndromic X-linked intellectual disability characterized by mild to moderate intellectual disability and macrocephaly that has material basis in hemizygous mutation in the BRWD3 gene on chromosome Xq21.1.

Associated genes (1):
- BRWD3 (bromodomain and WD repeat domain containing 3): implicated, IAGP

Identifier: DOID:0112045
Synonyms: BRWD3-related condition; BRWD3-related disorder; INTELLECTUAL DISABILITY, X-LINKED 93; MRX93; XLID93; X-linked intellectual developmental disorder 93
Parent terms: is a non-syndromic X-linked intellectual disability; is a X-linked recessive disease; is a Macrocephaly
